Relations of Homo sapiens GRK7 in MSigDB transcription factor motif sets, through Pathway Commons

GRK7 has its expression controlled by FOXO4; MEF2A; MEIS1.